PMC5845129 F1
Homo sapiens, Enrichr library PFOCR Pathways 2023

Study: PMC5845129
Set type: genes read from a pathway figure of a published paper
Resource: https://pfocr.wikipathways.org/

Genes (9):
MAVS, IRF3, MYD88, IRF7, TLR7, TLR3, TYK2, STAT2, IRF9
